# establishment of anatomical structure orientation

Organism: Mus musculus
Source: Gene Ontology annotations
Aspect: biological process
Evidence codes: IEA electronic annotation; ISO sequence orthology

The process that determines the orientation of an anatomical structure with reference to an axis.

Genes annotated directly (1):
- Ttc8 (tetratricopeptide repeat domain 8): involved in, IEA; ISO

Further genes annotated to more specific terms (2):
Wnt8a Irx4

Identifier: GO:0048560
Parent terms: is a axis specification; part of anatomical structure morphogenesis
Child terms with annotated genes: establishment of animal organ orientation (2)
